# Hacd3

Organism: Mus musculus
Source: miEAA, miRTarBase mature

microRNAs (7):
- mmu-miR-139-5p
- mmu-miR-298-5p
- mmu-miR-3082-5p
- mmu-miR-1929-5p
- mmu-miR-5135
- mmu-miR-709
- mmu-miR-3105-5p
